# ZNF695 (zinc finger protein 695)

Organism: Homo sapiens
Source: ChEA3 tissue library, other lower GI
Content: genes co-expressed with the factor in samples of this tissue

Co-expressed genes (300):
TRDMT1, ANKAR, RP11-32B5.1, SLFN12, RP11-255H23.2, USP37, POLE2, ZGRF1, SLC9C2, SUV39H2, ZNF780A, XXBAC-B562F10.11, KIF20B, DNM3, NKAIN2, TUT4, ZNF286A, MSH3, ZNF260, MCM8, GPR137C, ZNF93, ATRX, PUS7L, FAM111B,
KLHL7, MTBP, SMC2, RTKN2, HAUS6, GGNBP1, CCDC138, MMP16, CHML, ICE2, FZD3, FANCM, ASB4, TCF4, EEF1B2P7, ZNF43, LECT2, KCNIP4, SLC39A10, PABPC4L, KIF14, DNAH14, ZPR1P1, RFC3, ZNF730,
ABI2, ZNF568, SYCP3, VNN3P, ZDHHC15, C4orf46, STXBP5L, DDIAS, TMC2, ZNF184, ELAC1, KBTBD6, ZNF420, REST, PIAS2, USP46, SMC6, RP5-1047A19.6, RPS4XP5, ERCC6L, ZPBP2, CCDC14, NAA35, MARS2, OR11A1,
OTUD4P1, NLGN1, ALG10B, WDHD1, ZNF594, ECT2, DDHD1, KCNV1, TPRXL, CSRNP3, CENPI, BRIP1, RGPD3, MMS22L, FANCB, ZNF84, FAM151B, FANCL, RP11-568G11.4, AC000367.1, AP000866.1, CAPS2, ST6GAL2, CEP85L, TRPS1,
TTC3, TECRL, SYCP1, ARHGAP28, ARHGEF33, WNK3, DLGAP5, ZNF678, RAD51B, UGGT2, QSER1, ZNF134, MDH1B, SHLD2P2, TAS2R31, CPN2, PTPN4, RP11-420K14.6, WFDC11, BUB1B, ZNF638, PCM1, MIB1, CPAP, KIF2A,
ASPM, AC004980.10, EMSY, DNAH7, TTK, POU2F1, GXYLT2, TAS2R64P, ZNF680, ZNF254, AL596220.1, DTL, RP11-780M14.1, MSH2, KRABD5, RP11-749H20.3, ZNF649, SESN3, SLF1, CD160, CIP2A, C1GALT1P1, ZNF670-ZNF695, CENPE, NCAPG2,
RP11-342L8.2, RP11-244H3.4, VWDE, PHIP, RP11-99A14.1, PGBD2, HLTF, VMA21, RP1-290F12.3, ZNF480, E2F7, AC006116.27, TAS2R15P, BEND6, CBLL1, WDR41, ZNF441, ZFYVE16, AC073052.1, OXR1, TEX35, KLHL11, XRCC2, ZMAT4, TMEM184C,
SPRY3, ROPN1, MPHOSPH9, SLX4IP, ADAMTS19, ZNF569, CTC-412M14.5, KIF15, STIL, LINC02898, G2E3, TAS2R19, GEN1, GMPS, RBL1, SMAD5, ATAD5, PGR, B3GAT2, ZNF354C, RP11-493G17.4, RIF1, MTND2P2, KIAA1586, ZNF717,
ZNF709, NXNL2, ERCC6, ZFP69B, ASF1A, ZNF148, BNIP3P40, SRD5A1, FER, RP11-409C19.2, CLOCK, ZNF699, CPLANE1, TAS2R30, CCDC169, PHF20L1, ZNF35, NUF2, GLIPR1L1, CFAP69, DNA2, GTF3C3, DZIP3, TM4SF19-DYNLT2B, DYNAP,
ATF2, EPHA6, MYNN, PRDM5, HECTD2, DCBLD2, APLF, KIF18A, TAF9B, STK3, MATR3, CACNB4, TRAPPC3L, ANGEL2, BLM, PLK4, BNIP3P26, CEP55, PCNX4, EXO1, RP11-453N18.1, INPP5F, CDH12P2, ZBTB14, KNL1,
SHPRH, KCNMB3, ZPBP, TIGD4, DYNC2H1, FAM169A, PDS5B, ZNF507, CEP128, ZNF37BP, ZNF300, RP11-210N13.1, IPO11, ZNF534, BUB3, COA1, EFHC1, TRMT5, ZNF736, RPGRIP1L, RP11-22B10.3, HIGD1AP16, POT1, MAP3K1, ARHGAP11A,
AADACL3, DIRAS3, ZMYM2, CEP78, PHF6, CCP110, GYPB, PPM1D, RNGTT, RUFY2, RP11-673D15.7, BRWD1, NIN, ZNF559-ZNF177, AL138479.3, SAAL1, NCAPG, TRA2B, ATR, PIBF1, CCDC88A, SHCBP1, PRKD3, DELEC1, KIF11
